# ALC (AT5G67110)

Organism: Arabidopsis thaliana
Source: AGRIS AtRegNet

Confirmed direct targets, PMID 23825216 (1):
- HAK5 (high affinity K+ transporter 5)
